Transcription factor: MEF2C (myocyte enhancer factor 2C)
Species: Homo sapiens
Database: ChEA3 tissue library, muscle
Content: genes co-expressed with the factor in samples of this tissue

Co-expressed genes (300):
KLHL41, SGCD, CAVIN4, RP11-766F14.2, MYOM3, ZNF106, KIF1B, CFL2, TMEM38B, OTUD4, EXOC6, MCU, SRL, LIMCH1, CASQ2, ZFP3, ENPP4, ZBTB18, MYL1, TMCC1, CA3, FXR1, PPP2R3A, ITGB6, ATP1B4,
PM20D2, TXLNB, MYBPC1, TMEM131L, FAM13C, RBFOX1, KLHL31, TBX15, MYOM2, SSPN, ARPP21, NEU3, NCOA1, USO1, LMOD3, MYPN, PDLIM3, PDE4DIP, NR3C2, CAV3, CLASP1, CEP68, SLC8A3, USP13, MYL11,
FSD1L, NAA50, PRKAA2, ANK2, PIK3C2B, SOS2, RRAGD, SRPK3, LMOD2, ARHGEF6, RNF144B, SIX4, DTNA, BIN1, NUDT3, LRRC39, HOMER2, COBL, ZBTB44, ENDOD1, SGCG, AC013461.1, PRKG1, PPP1R3A, FYTTD1,
TRIM72, PPM1A, AGL, SLCO5A1, CASQ1, UBE3A, RMND5A, KPNA4, PPP1R9A, BEST3, ANO5, NEB, FHL1, PALMD, FSD2, MYOT, ATP8A1, APOBEC2, SIM1, EPHB1, PKIA, USF3, ZNF41, APPL1, VEZT,
ZYG11B, TRDN, KAT2B, TPM3, FBXO40, DDI2, PLA2G4C, EHBP1L1, PTPN4, FBXW7, KLHDC10, USP24, DPP8, ESR1, PCM1, BLCAP, CACNA1S, CACNA2D1, CCSER2, TDRD3, XK, SLC20A2, DYRK1A, TSPAN7, CLASP2,
UBR3, NRAP, NR1D2, PLCL2, USP47, KBTBD2, REV1, ATP1A2, GUF1, KY, RPS6KA3, TPM2, RIPOR2, B3GALNT2, SGCB, ASB4, FOXN3, PPARA, SFMBT1, RASGRP3, RBM24, EYA4, FOXJ3, CUL5, EMCN,
CIPC, KBTBD12, PATJ, PSEN2, PRKCQ, CECR2, MAP4, DYRK2, NDUFS1, AKAP6, NAA30, KALRN, ADCY2, SPPL2A, ASB14, BICRAL, HIPK3, MYL6B, SYNJ2BP, PTGR3, ENAM, SOX6, MTMR3, KIAA0408, CAB39,
CAMK2A, CADM2, PCBD2, YPEL1, SCAPER, ASB11, HJV, PYGO1, SPX, STYXL2, CMYA5, PCMTD1, E2F8, UTP11, RCOR3, LARP4B, SYNC, TMCC3, WI2-1896O14.1, TAPT1, BTBD1, CPEB3, EPM2A, FNDC5, HERC1,
FAABTP, TRAK1, LRRC2, USP38, ABCB4, USP25, AOPEP, TMLHE, RNF115, TOGARAM1, EGF, SCN3B, SVIL, BCL2, TUT4, MIA2, TTLL11, MTUS1, SP4, CACNB1, SLC2A5, MORC3, MTMR10, TMEM170B, GPD1L,
KIAA0232, BKGD, HSPB8, CLCN4, DYSF, ZNF25, KLHL24, MTURN, CSDE1, AMPD1, VWA8, CH17-472G23.4, NKAIN2, KREMEN1, SETD3, SAR1B, PLCL1, PDE7A, DIS3L, NXPE3, ANKRD39, CD36, ATG14, SOCS7, DCAF6,
SLC9A2, LGALSL, C1orf21, AGBL1, SATB1, ANKRD40, CLPX, SPTB, CASD1, TTN, KPNA3, MAF, RYR1, FGGY, MYOZ1, FEM1A, SMARCA2, PADI2, FBXO34, MPP7, RETREG1, SCN4A, XIRP2, CAMK2G, DIP2C,
CNBP, TNKS2, UBE2G1, ALPK3, RABEP1, CEP85L, CDKAL1, HS3ST5, FBXO3, CUL4A, GHR, FHIP1A, AMY2B, ADRB2, GIMAP4, BRD10, DAPK2, ZNF438, MSS51, PPP3CB, COQ7, WIPF3, ASB8, PFKM, PPM1L
